# NFIX (nuclear factor I X)

Organism: Homo sapiens
Source: ChEA3 tissue library, cervix
Content: genes co-expressed with the factor in samples of this tissue

Co-expressed genes (300):
DPYSL3, ATP8B2, DTX3, RPS6KA2, MAP1B, CTTNBP2, MRC2, PTPN13, GPRASP2, CFH, ZNF532, ETV1, NFATC4, MICAL1, SEC24D, SLC2A12, ADAM12, ADGRA2, BMPR2, PRUNE2, PALLD, COL16A1, CLIP2, THY1, ITM2C,
BACE1, CALD1, PTGFR, APBB1, AXIN2, ST8SIA2, MKX, MDK, SEMA3C, NYNRIN, ADAMTS7, SPOCK1, GLI3, CLIC4, KANK2, PLCXD3, PCDHGB2, BGN, MIMS2, C6orf89, NEFM, COL6A1, TPST1, SGIP1, TENM4,
THBS2, AEBP1, ZMAT4, LOXL1, TMSB15A, PARVA, CORO2B, COL1A1, FNDC4, PBXIP1, DIP2C, TIMP2, SPOCK3, EPS8, SH3PXD2B, TAGLN, KCNT2, ADAM23, SFRP1, TRIB2, ZC4H2, PCDHGA4, SNAP91, CDH13, PCDHGB4,
PLPP4, ISLR, COL6A2, AASS, DCAF12L2, LHFPL3, PCDHB5, PCDHGA11, SV2A, EMILIN1, MAP1A, SPON2, AGTR1, KIAA1755, HMCN1, WIPF1, PCDHGB3, PCDHGA3, SSC5D, GNA14, COL3A1, DACT1, NSUN7, COL14A1, RBM24,
RNF144A, TACC1, RAI14, SHISA4, MYO1D, NIPAL2, COL6A3, CSDC2, CTSO, GREM1, PCDHGA2, PRR16, C1QTNF5, SPHKAP, GSN, PCDHGB7, CNRIP1, CCDC136, XG, CTHRC1, TMEM35A, DKK3, PCDHGA12, RAB15, LUM,
STON1, RSPO1, FAP, ADAM33, TMEM200A, KIF3C, CTD-2027I19.2, NLGN1, BEND6, FSTL1, LTBP2, SH3D19, FIBIN, MFGE8, MTCL3, DOK5, ADD1, ASTN1, FAM131B, AMOT, PCDHB3, TMEM132D, HTRA1, FBXO32, USP9YP21,
MYOC, PDGFC, PKIA, FAM114A1, ADGRL4, IL33, MFAP4, MMP2, AK5, PRKG2, PTN, CTSK, SRPX2, MOXD1, HEPH, TRPA1, RET, CCL11, CDO1, KCND2, SMARCA1, MAGEL2, PKIG, IRS1, BRINP1,
SULF1, PLEKHH2, CPXM1, OLFML3, METTL24, HGSNAT, NR2F2, NDN, LRRC17, CAMK2D, PTGDR, DNAI3, TP53INP2, RAB9B, FBLN5, TCEAL2, CLIP4, HYDIN2, LL0XNC01-240C2.1, C12orf75, PCDHB4, PTK7, RP11-798K23.5, TGFB1I1, COL24A1,
EVA1B, DPP4, H2BW2, TBC1D1, KCNK2, GPRC5B, TRPC3, PCDHA6, STMN2, POSTN, TCEAL7, DCN, PNMA8B, NR0B1, LRCH2, PDZRN3, SELENOP, LRRN1, WNT5B, SERPING1, DZIP1, PAMR1, PTGES3P1, CYS1, VIM,
LRFN5, PDGFD, FAM162B, KRTAP1-5, CCDC178, RXFP1, COL8A2, LRRC66, TMEM204, ACSS3, LOX, COL8A1, LPAR1, DIXDC1, HPSE2, PCDHA7, RP11-703I16.3, TMEFF1, GAS2, CLIP3, PCDHA8, NAP1L3, VAT1L, PLXDC2, PCDHB7,
EFEMP2, SGCB, LAYN, TMEM252, PCDHB10, HFM1, MEGF10, ZNF502, CADPS2, RND3, HSPB2, CNN3, MXRA8, ADGRL2, CNTNAP3P1, C1R, PCDHA3, TSPAN9, ASAP3, HOXD12, WNT2, SAMD14, COPZ2, LRIG1, CLDN11,
SEPTIN11, C1orf21, SPATA18, GRIA3, ZNF454, HSPB2-C11orf52, MAPK10, COL21A1, EDA2R, COL1A2, ABCA6, TM6SF2, MAGED4, NPR2, BCL2L10, CSRNP3, ALDH1A2, NRP2, AKAP19, MGP, ZCCHC24, TMEM215, ADCY8, FAM171A1, NKX6-1
